Organism: Danio rerio
Source: FishEnrichr library GO Biological Process 2018
Set type: genes annotated to a Gene Ontology biological process

Genes (51):
- acod1 (aconitate decarboxylase 1)
- hamp (hepcidin antimicrobial peptide)
- rnasel1 (ribonuclease like 1)
- mpeg1.1 (macrophage expressed 1, tandem duplicate 1)
- mpx (myeloid-specific peroxidase)
- rnasel3 (ribonuclease like 3)
- pglyrp2 (peptidoglycan recognition protein 2)
- epx (eosinophil peroxidase)
- cd59a (CD59 molecule (CD59 blood group) a)
- ppp1r11 (protein phosphatase 1, regulatory (inhibitor) subunit 11)
- pycard (PYD and CARD domain containing)
- il1b (interleukin 1, beta)
- c1ql4l (complement component 1, q subcomponent-like 4 like)
- ighd (immunoglobulin heavy constant delta)
- cd36 (CD36 molecule (CD36 blood group))
- h2ax1 (H2A.X variant histone family member 1)
- nos2b (nitric oxide synthase 2b, inducible)
- hist1h2a3 (histone cluster 1 H2A family member 3)
- tnfrsf1a (tumor necrosis factor receptor superfamily, member 1a)
- nod2 (nucleotide-binding oligomerization domain containing 2)
- hist1h2a4 (histone cluster 1 H2A family member 4)
- nos2a (nitric oxide synthase 2a, inducible)
- si:ch211-1a19
- hsp90b1 (heat shock protein 90 beta family member 1)
- cxcr2 (C-X-C motif chemokine receptor 2)
- ifng1 (interferon gamma 1)
- ifng1r (interferon gamma related)
- si:ch211-113a14
- hist1h2a1 (histone cluster 1 H2A family member1)
- ripk2 (receptor-interacting serine-threonine kinase 2)
- ighv4-2 (immunoglobulin heavy variable 4-2)
- pglyrp5 (peptidoglycan recognition protein 5)
- marco (macrophage receptor with collagenous structure)
- dram1 (DNA damage regulated autophagy modulator 1)
- rnasel2 (ribonuclease like 2)
- ighv4-1 (immunoglobulin heavy variable 4-1)
- igic1s1 (immunoglobulin light iota constant 1, s1)
- rac2 (Rac family small GTPase 2)
- chga (chromogranin A)
- nod1 (nucleotide-binding oligomerization domain containing 1)
- septin15 (septin 15)
- gbp4 (guanylate binding protein 4)
- pglyrp6 (peptidoglycan recognition protein 6)
- septin7b (septin 7b)
- tlr9 (toll-like receptor 9)
- si:ch211-180a12
- tlr21 (toll-like receptor 21)
- ifnphi1 (interferon phi 1)
- ighv2-1 (immunoglobulin heavy variable 2-1)
- rnasel4 (ribonuclease like 4)
- tnfa (tumor necrosis factor a (TNF superfamily, member 2))

Set: defense response to bacterium (GO:0042742)
